Relations of Homo sapiens TOMM22 in MSigDB transcription factor motif sets, through Pathway Commons

TOMM22 has its expression controlled by ELK1; ETS1; GABPA; GABPB1; GABPB2; NF1.